# Abnormality of jaw muscles

Organism: Homo sapiens
Source: Human Phenotype Ontology gene annotations

Genes with this phenotype in their diseases (4):
- LPIN1 (lipin 1): Genetic recurrent myoglobinuria (ORPHA:99845, occasional)
- MT-CO1 (mitochondrially encoded cytochrome c oxidase I): Genetic recurrent myoglobinuria (ORPHA:99845, occasional)
- MT-CO3 (mitochondrially encoded cytochrome c oxidase III): Genetic recurrent myoglobinuria (ORPHA:99845, occasional)
- OBSCN (obscurin, cytoskeletal calmodulin and titin-interacting RhoGEF): Genetic recurrent myoglobinuria (ORPHA:99845, occasional)

Further genes annotated to more specific terms (17):
- ABCD3 (ATP binding cassette subfamily D member 3)
- ADGRG1 (adhesion G protein-coupled receptor G1)
- ATXN1 (ataxin 1)
- CACNA1S (calcium voltage-gated channel subunit alpha1 S)
- FLNC (filamin C)
- GIPC1 (GIPC PDZ domain containing family member 1)
- IRF6 (interferon regulatory factor 6)
- LRP12 (LDL receptor related protein 12)
- MSX1 (msh homeobox 1)
- NECTIN1 (nectin cell adhesion molecule 1)
- NOTCH2NLC (notch 2 N-terminal like C)
- NUTM2B-AS1 (NUTM2B antisense RNA 1)
- PI4KA (phosphatidylinositol 4-kinase alpha)
- RILPL1 (Rab interacting lysosomal protein like 1)
- RYR1 (ryanodine receptor 1)
- SRPX2 (sushi repeat containing protein X-linked 2)
- TP63 (tumor protein p63)

Identifier: HP:0045037
Parent terms: is a Abnormality of facial musculature
Child terms with annotated genes: Abnormality of masticatory muscle (17)
